Gene set: PMC9232687-13238 2021 887 MOESM3 ESM.xlsx-KD sgNTC 39 Vs 37-Hyperthermia-associated Differentially Expressed Genes DEGs With Non-Targeting Knockdown sgRNA AR
Species: Homo sapiens
Database: Enrichr library Rummagene transcription factors
Study: PMC9232687
Set type: gene sets mined from supplementary tables of open-access papers
Resource: https://rummagene.com/

Genes (232):
UBE2S, NTSR1, KIF4A, MTHFD1, PGK1, SLC2A1, SYNE2, GGCX, H2BC5, SDC1, RTKN2, GYS1, CIP2A, MELK, APOBEC3F, FOXM1, KIF23, TIMP1, DDIT4, NIBAN1, BRIP1, GDF15, PPFIA4, HMGA1, LMNB1,
ANKZF1, SERPINH1, POLQ, HMGB2, TROAP, BTG2, TIMELESS, DHFR, APOBEC3B, SLC7A11, AK4, LMNB2, NUSAP1, BNIP3, GTSE1, ASPM, HSP90B1, CENPE, HSPB1, INCENP, CENPF, PTTG1, PFKFB4, H2AC8, DDTL,
NCAPD2, TPI1, P4HA1, AK4P3, SFPQ, BRCA1, KNL1, PKMYT1, TMEM45A, MMP1, CDCA5, CDC6, BHLHE40, OST4, CPA4, UBA52, PFAS, MCM5, NDC80, MSX1, KIF15, SMC2, NCAPG, LOXL4, PRR11,
CRELD1, ALDOC, RPL21, GAS2L3, ZNF618, ANKRD1, LDOC1, H2AC4, PTTG3P, KIF18B, PAM, CDCA8, LDHA, DOCK4, CHAF1A, SRGN, H2AZ1, PFKFB3, SHCBP1, WDR62, IFITM3, ACSF2, ANLN, MMS22L, FANCA,
SNX3, TMEM59, FANCD2, HSP90B2P, SELPLG, CEP55, AURKA, PGRMC2, CCNA2, ANGPTL4, KIF11, P4HA2, AURKB, RPS19, KPNA2, KIF4B, TK1, NPC2, MAD2L1, DLGAP5, USP1, PLOD2, CIT, KIF2C, RRAS,
MKI67, PDIA6, SEMA5A, E2F1, MNMIP1, NCAPG2, FIBIN, NCAPH, WSB1, TPX2, IQGAP3, KDELR3, EIF4A2, RRM2, TRIP13, PBK, MMP16, ATP6V0E1, SLC16A3, NDRG1, PRDX4, DEPDC1, DHFR2, RBM3, CAVIN3,
HMGN2, NSD2, DNMT1, PEX5L, IGFBP3, RFC3, NUF2, CDKN1A, ENO2, FANCI, CCNB1, BUB1, HJURP, PLK1, P3H2, TPP1, H2BC13, TOP2A, CCNB2, PPME1, HMGB3, MCM4, DIAPH3, BMAL2, KIF14,
TACC3, APOBEC3D, MCM7, SERPINE1, MAMDC4, IFITM2, XRCC2, HCFC1, DDT, SPAG5, CBX5, APOBEC3G, TMPO, PLK4, SACS, PRKDC, PRC1, PTTG2, AKAP12, ECT2, PLOD1, IGFBP7, HIC1, ARHGAP11A, KIAA1191,
MYBL2, PGM1, RSRP1, KIF20B, MCM2, FEN1, GBE1, BUB1B, RACGAP1, COL11A1, SERF2, CKAP2L, COMMD6, ZWINT, MCM3, GINS1, SMC4, CDC20, COX7A2L, LIG1, NPTX1, FKBP2, STC2, FAM162A, APOBEC3H,
ESPL1, HMMR, SACK1D, PTGS1, KIF20A, BGN, TAGLN
